ZNF575 (zinc finger protein 575)
Homo sapiens, ChEA3 tissue library, hematopoietic

Content: genes co-expressed with the factor in samples of this tissue

Co-expressed genes (300):
TAS2R20 TEKTIP1 NDUFB9P3 TRBV24OR9-2 RP11-798K23.3 RP11-521C10.1 AQP5 EIF1P6 C18orf63 DUX4L47 RP11-1E1.2 SEPTIN7P3 CNN2P1 ZNF577 FNDC9 PURG COA5 OR2X1P SGSM2 PSMD14 PIGK RPL7P36 EIF5P1 ELOCP28 RAB4B-EGLN2
RHOXF1 RPL9P29 PRMT1P1 AC016691.2 ARIH1 RPL35AP4 PAXIP1 RPLP1P6 DUX4L37 HMGN1P35 RP11-618I10.3 RP11-457K10.2 HMGN1P20 KCTD10 PRSS51 OR13C1P RPL7P32 GPRASP2 F2R RP11-24M17.3 GPR75-ASB3 RP11-76E17.1 ADAM21 RP11-829H16.1 NFRKB
DUX4L46 PCBP2P3 SEPTIN7P2 CH17-60O17.6 TSSK3 GHC-1077H7.2 RP1-37N7.6 AC005178.1 IFT43 KIAA1191 CTD-2331H12.8 ELK1P1 RP11-541H12.1 ETDB OR5AW1P AC002523.1 DUX4L31 DDX11L5 PXDNL KRTAP15-1 MYLK2 RP11-757O6.4 ATP8A2 RP11-115N12.1 RPL7P53
RP11-153F5.3 MYCLP2 UIMC1 RP11-8J23.1 IGLVIV-64 CTD-3088G3.4 TBC1D3JP SRSF1P1 DUX4L50 IGHJ3P RP11-12J10.3 HNRNPA3P11 RP5-1042K10.12 RP11-101E5.2 TCEAL4 IGHV3-32 EBNA1BP2 CHRDL2 ZNF740 UBE2D3 ZNF692 CALM2P1 RP11-368J22.2 RP11-15J10.1 ARB2A
TPT1P7 FAM229A HERC2P10 RP11-356C4.6 OR1J2 NDUFB5P2 CNN2P7 RP11-290L1.6 GNL3LP1 CELSR2 DHX34 RNF139 TRIM39-RPP21 AC093166.2 AC083875.2 RP11-232L2.1 RP11-143N13.4 PSMA8 IMPDH1P11 METTL25 H4C10P RP11-104G3.2 RPL35P6 TUT4 HNRNPDLP2
ZSCAN23 RCC2P3 EPS8L2 RP11-255E6.5 RP11-370B6.1 PTP4A2P2 IGBP1 MAP9 RPL38P3 RP11-296O14.2 RP11-21C4.4 RP11-829H16.2 OBP2A AC074121.4 IGHV3-29 CSPG4 AC092159.1 IMPACT RP11-536C10.11 ERI1 KYAT1 TUBB4AP1 TOB2P1 RP11-790I12.6 RP11-647O20.1
RP11-554D14.5 NKAPP1 RP11-345K20.2 CEP128 SNAI1 PCDHGB9P FBXO3 RP11-438N5.2 HMGN1P17 SLC35E2B NCBP3 RP11-468N14.1 SDHAF3 AKR1B1P7 RPS27P14 EIF1P5 DNASE1L2 PRRT1 HECTD3 DUX4L27 RPL7P33 TVP23CP2 HSD17B7P1 AL139333.1 AC110615.1
ENTPD5 RP11-77K12.5 RP11-104D21.2 GPHA2 RP11-32B5.2 AC009517.2 TIMM8BP1 TCEAL5 AHCYP8 USP48 RANBP3L POP5 C1QL3 RP11-96L14.7 MED15P1 TBX10 AP000351.3 AC006262.11 MTMR9LP OR5I1 ASPHD2 RPL35AP21 CITED4 C10orf88 HOXA3
IGHJ2P RPL35AP3 FAM74A3 PCDHGB2 IGBP1P4 RP11-415I12.1 RP11-680H20.1 TBC1D28 PTPN2P2 RP11-79E3.1 RIPK2 RP11-115M14.1 RP11-345F18.1 SAMD7 PHF24 RP11-119F7.3 BRPF3 SRC MYO1A TNKS2 PDZK1P1 RIC1 TAOK3 FZR1 ANKS6
ADAM21P1 GLB1 AC000095.9 RP11-266E8.2 DHRS7 C3orf49 CEP120 OR52I2 SEC16B TBC1D3G TBCAP3 RPL7P37 RP11-390K5.1 RP11-21I4.4 GPR12 KLF7 RP4-604A21.1 GRAMD1C ALG1L9P SAPCD2P3 CHST7 SLC16A2 RP11-62L10.1 ERCC6L2 TBC1D3H
DPPA5P1 RPL7P50 RLIMP2 RP4-669L17.8 RP11-1109M24.15 USP11 SPDL1 NUDT15 MARS1 BTF3P9 PFDN1 DDX11L8 RPL12P21 ASGR2 RAB1C RPS20P24 RP11-119D9.4 RIMBP3B COX6CP1 RP11-1174L13.2 PHF14 RP11-458I7.1 AFG3L2P1 TBC1D3 KIF3A
DDX3P1 RPL7P26 FKBP4P7 RAD17P1 BCL9 ZFP1 TTLL13 RP11-347H15.5 SUMO2P8 MED6 OR2A13P VWA5A AP000357.4 RP11-745O10.4 CALHM3 PRDX1P1 CTD-3105H18.5 INTS2 NLRP5 VDAC3 ZNF92 IGHJ3 KHK PNMA8B PCMTD1P2
